# PMC2896697-425939.f1.xls-DOWN-hsa-mir-30a

Organism: Homo sapiens
Source: Enrichr library Rummagene signatures
Set type: gene sets mined from supplementary tables of open-access papers
Resource: https://rummagene.com/

Labelled down (1064):
ABCC9, ABCD2, ABHD2, ABI3BP, ABL1, ABL2, ACAP2, ACTC1, ACTN1, ACTR1A, ACVR1, ADAM11, ADAM19, ADAM22, ADAM9, ADAMTS14, ADAMTS3, ADAMTS5, ADAMTS6, ADAMTS9, ADGRA2, ADGRA3, ADGRL3, ADO, ADRA1D,
ADRA2A, ADRA2B, ADRB1, ADRB2, AFAP1L2, AFF3, AFF4, AGO1, AGO3, AHNAK, AKAP10, ALG9, ALPK3, AMER1, AMOTL1, AMOTL2, ANKHD1, ANKHD1-EIF4EBP3, ANKRD17, ANO4, AP1B1, AP2A1, AP3M1, AP3S1, AP4E1,
AR, ARAP2, ARHGAP26, ARHGEF3, ARHGEF6, ARID3A, ARID4A, ARID4B, ARID5B, ARL10, ARL15, ARL4A, ARL4C, ARL6IP6, ARMH3, ASB3, ATAD2B, ATF1, ATG5, ATOSA, ATP2B1, ATP2B2, ATP8A1, ATP8B1, ATP8B2,
ATRN, ATRNL1, ATXN1, AUNIP, AVEN, AVL9, AZIN1, B3GAT1, B3GNT5, B4GALT5, B4GALT6, BACH1, BACH2, BAHD1, BAZ2B, BCL11A, BCL11B, BCL2, BCL2L11, BCL6, BCL9, BCLAF1, BCOR, BDNF, BDP1,
BECN1, BEND3, BEND4, BIRC6, BLTP3A, BNC1, BNC2, BNIP3L, BRD1, BRD10, BRWD1, BSN, BTBD10, BTBD7, C8orf44-SGK3, CACHD1, CACNA1C, CACNB2, CALB2, CALCR, CALD1, CALU, CAMK2D, CAMK2N1, CAMK4,
CAMKK2, CAMTA1, CAPN5, CAPZA1, CARF, CARS1, CASP3, CAT, CBFB, CBLB, CBX2, CBX3, CCDC117, CCDC120, CCDC178, CCDC43, CCDC6, CCDC97, CCNE2, CCNJL, CCNK, CCNT2, CCPG1, CD2AP, CDC37L1,
CDC7, CDCA7, CDH13, CDK12, CEACAM1, CEACAM5, CEACAM6, CEACAM7, CECR2, CELF3, CELSR3, CEP170, CEP350, CEP41, CEP44, CEP76, CERS6, CFL2, CHD1, CHD5, CHD7, CHFR, CHIC1, CHKA, CHL1,
CHMP2B, CHST1, CHST2, CILK1, CLCC1, CLCF1, CLN8, CLOCK, CLRN1, CMTM4, CNGB3, CNOT6, CNTN4, COL13A1, COL9A3, COPS7B, CPEB2, CPEB3, CPEB4, CPNE8, CPSF6, CRACD, CRACDL, CRKL, CSAD,
CSNK1A1, CSNK1G1, CTDSPL2, CTHRC1, CUL2, CYB561, CYP24A1, CYRIA, CYYR1, DACT1, DAGLA, DBF4, DCAF5, DCP1A, DCP2, DCTN4, DCUN1D3, DCX, DDAH1, DDIT4, DDX46, DENND11, DENND1B, DESI2, DEXI,
DGKD, DGKZ, DHX40, DIO2, DIP2B, DLG2, DLG5, DLGAP2, DLGAP4, DLL4, DMD, DNAJC13, DNMT3A, DOC2A, DOCK7, DOLPP1, DPY19L1, DPY19L3, DPYSL2, DSEL, DSTYK, E2F3, E2F7, EAF1, EBF3,
EDC3, EDEM3, EDNRA, EEA1, EED, EFNA3, EFR3A, EIF5A2, ELAVL3, ELFN2, ELL, ELL2, ELMO1, ELMOD2, ELOVL5, EML1, EML4, ENAH, EOGT, EPB41, EPB41L5, EPC2, EPDR1, EPG5, EPHB2,
EPN2, ERG, ERICH3, ERLIN1, ERMAP, ERRFI1, ESCO1, ESPN, ESRRG, EVI5, EXTL2, EYA2, FAF2, FAHD1, FAM110B, FAM131B, FAM13A, FAM13C, FAM199X, FAM43A, FAM81A, FAM91A1, FANCF, FAP, FBXL17,
FBXL20, FBXO34, FBXO45, FGD6, FHIP2A, FIGN, FKBP3, FLVCR2, FNDC3A, FNDC3B, FNIP2, FOXD1, FOXG1, FOXO3, FOXP4, FRMD4A, FRMPD1, FRS2, FRZB, FUCA1, FUT4, FXR1, GABRB1, GALNT1, GALNT2,
GALNT3, GALNT7, GALR1, GAN, GARRE1, GATM, GCLC, GCNT2, GDA, GFPT2, GID4, GIGYF1, GIGYF2, GJA1, GLCCI1, GLCE, GLDC, GLI2, GLUD1, GLUD2, GMEB2, GNA13, GNAI2, GNG10, GNPDA1,
GOLGA1, GOLGA4, GOT2, GPR75-ASB3, GPT2, GRAMD2A, GRB10, GRHL1, GRHL2, GRIA2, GRK6, GRM3, GRM5, GSKIP, GTF2H1, GXYLT1, GZF1, HDAC5, HDAC9, HECW1, HELZ, HEPHL1, HERC3, HIC2, HIPK1,
HIPK2, HIVEP1, HLF, HLX, HMGB3, HNF4G, HNRNPA3, HOXA1, HOXA11, HOXB8, HSPA5, HTRA3, IDH1, IER5, IFNAR2, IFNLR1, IGF1, IGF1R, IGF2R, IKZF2, IL1A, IL1RAPL2, IL2RA, INSIG2, INTS2,
IP6K3, IRF4, IRS1, IRS2, IRX4, ITGA4, ITGA5, ITGA6, ITGB3, ITPK1, ITSN1, JADE3, JAG2, JAK1, JAKMIP2, JARID2, JDP2, JOSD1, JPH4, KATNBL1, KCNJ12, KCNJ18, KCNJ3, KCNMB2, KCTD3,
KCTD5, KCTD7, KDM3A, KHNYN, KIAA0408, KIAA1549, KIF16B, KIF21B, KIF3A, KIF3C, KLF10, KLF11, KLF12, KLF13, KLF9, KLHL20, KLHL28, KMT2A, KMT2C, KPNA3, KPNA6, KRAS, KREMEN1, KSR1, KXD1,
LARGE1, LARP1, LARP4, LATS2, LCLAT1, LCORL, LCP1, LDLR, LEPR, LGI1, LHFPL2, LHX8, LIFR, LIMCH1, LIN28A, LIN28B, LIN7C, LMBR1, LMBR1L, LMLN, LPGAT1, LPP, LRCH2, LRFN2, LRP6,
LRRC17, LRRC58, LRRC8D, LSM14B, LYN, LYSMD3, LYST, MAB21L1, MAF, MAFG, MAGI2, MAGI3, MAML1, MAN1A2, MAN1B1, MAP3K12, MAP3K5, MAP4K4, MAP6, MARCKS, MARK1, MAST3, MAT2A, MBD6, MBNL1,
MBNL2, MBNL3, MBOAT1, MCF2L, ME1, MECP2, MEF2D, MEGF9, MEIS2, METAP2, MEX3B, MEX3D, MFAP3L, MFHAS1, MFSD11, MIA3, MIB1, MICAL1, MIDEAS, MIER2, MIER3, MIGA2, MIMS2, MINAR1, MKRN3,
MLXIP, MMD, MNT, MOV10, MRTFB, MSANTD3-TMEFF1, MSI2, MTA1, MTDH, MTTP, MTX3, MYBL2, MYH10, MYH11, MYO5A, MZT1, NAA25, NAALADL2, NADK, NAGPA, NALF1, NAP1L3, NAV1, NAV3, NCALD,
NCAM1, NCK2, NCOA3, NCS1, NDEL1, NECAP1, NEDD4, NEDD4L, NEFL, NEFM, NEGR1, NEK4, NEUROD1, NF1, NFAT5, NFIB, NFYB, NHLH2, NHS, NHSL3, NID1, NKAIN2, NKTR, NKX2-2, NLK,
NOTCH1, NOVA1, NR2F2, NR3C1, NR3C2, NR4A2, NR5A2, NRBF2, NREP, NRIP1, NRK, NRXN3, NSG1, NT5E, NTNG1, NUAK1, NUFIP2, NUS1, OMG, ONECUT2, ORC2, OSTM1, OTUD4, OTUD6B, OVOL1,
OVOL2, OXR1, P4HA1, P4HA2, PAG1, PALM2AKAP2, PAPOLA, PAPOLB, PARP16, PAWR, PAXBP1, PBRM1, PCDH10, PCDH17, PCDH19, PCDH20, PCGF3, PCGF5, PDCD10, PDCL, PDE4D, PDE5A, PDGFRB, PDP2, PDSS1,
PDSS2, PEAK1, PELI1, PER2, PER3, PFN2, PGGT1B, PGM1, PGM2L1, PGM3, PHACTR2, PHC3, PHETA1, PHF13, PHTF2, PI4K2B, PICALM, PIGA, PIK3CD, PIK3R2, PIP4K2A, PIP4K2B, PITPNM2, PITX1, PKNOX2,
PLAGL2, PLCG1, PLEKHA7, PLEKHO2, PLPP5, PLPPR4, PLS1, PLXNA1, PLXNA2, PNKD, PNN, POGLUT1, POLR1D, POLR3G, PON2, PPARGC1A, PPARGC1B, PPID, PPIP5K2, PPP1R12A, PPP1R14C, PPP1R18, PPP1R2, PPP1R2B, PPP1R2P1,
PPP1R9A, PPP3CA, PPP3CB, PPP3R1, PPTC7, PRDM1, PRICKLE1, PRKAR1A, PROM1, PROSER1, PRPF40A, PRRG1, PRRT2, PRUNE2, PSD3, PSG1, PSG3, PSG4, PSG6, PSG7, PSG8, PSG9, PSMD7, PSMD9, PSME3,
PTBP3, PTGFRN, PTP4A1, PTPDC1, PTPN13, PTPN21, PTPRK, PXK, QKI, R3HDM1, RAB15, RAB22A, RAB23, RAB32, RAB38, RAB39B, RAB4B, RAB7A, RAB8A, RABL6, RAD23B, RAI14, RALGAPB, RALGDS, RALGPS1,
RANBP10, RAP1B, RAP1BL, RAP2B, RAP2C, RAPGEF2, RAPGEF4, RAPGEF6, RAPH1, RARB, RARG, RASA1, RASD1, RASGEF1A, RASL12, RASSF4, RAVER2, RBFOX1, RBM12, RBM15B, RCBTB1, RCOR1, REEP1, REEP3, RELL1,
REV1, RFFL, RFX2, RFX6, RFX7, RGL1, RGS2, RGS6, RHEBL1, RHOB, RIMBP2, RIOK3, RNF122, RNF169, RNF220, RNF44, RNMT, RPRD1A, RPS6KA2, RRAD, RTCB, RTKN2, RTN4R, RUBCNL, RUNX1,
RUNX2, S100PBP, SACK1F, SACS, SAMTOR, SAP30BP, SATB1, SBF1, SBK1, SCAMP1, SCARA5, SCN1A, SCN2A, SCN3A, SCN8A, SCN9A, SCYL3, SDAD1, SEC14L2, SEC23A, SEC23IP, SEC24A, SEMA3A, SEMA6B, SEMA6D,
SENP5, SERPINE1, SETD3, SETD5, SETD7, SFXN1, SGCB, SGK3, SH2B3, SH3PXD2A, SH3RF1, SHOC2, SIDT2, SIRT1, SIX4, SLC12A6, SLC16A14, SLC1A2, SLC22A23, SLC22A5, SLC25A34, SLC25A36, SLC30A4, SLC35A5, SLC35B4,
SLC35D3, SLC35F1, SLC35F4, SLC36A1, SLC38A2, SLC38A7, SLC39A11, SLC41A2, SLC4A7, SLC5A11, SLC5A3, SLC6A3, SLC6A6, SLC6A9, SLC7A10, SLC7A11, SLC7A6, SLC9A4, SLC9A8, SMAD1, SMAD2, SMAP1, SMARCA5, SMARCD2, SNAI1,
SNAPIN, SNTB2, SNX1, SNX10, SNX16, SNX18, SNX27, SNX29, SNX29P2, SNX30, SNX33, SNX6, SOBP, SOCS1, SOCS3, SOCS6, SORCS3, SOS1, SOX11, SOX12, SOX13, SOX4, SOX9, SP4, SPAST,
SPEN, SPHKAP, SPTLC2, SRGAP3, SRSF7, SSBP2, SSH2, SSR3, SSX2IP, ST8SIA4, STAC, STAG2, STARD3, STC1, STIM2, STK35, STK39, STOML1, STOX2, STRIP1, STX17, STX2, STX6, STXBP1, SUPT3H,
SURF4, SUSD6, SUV39H2, SYN2, SYNGR3, SYPL1, TAB3, TACC1, TAF4B, TANK, TAOK1, TASP1, TBC1D10B, TBC1D15, TBC1D2B, TBL1X, TBL1Y, TBPL1, TCIM, TCP11L1, TDG, TEAD1, TENT4B, TENT5A, TENT5C,
TET1, TET3, TFDP1, TFDP3, THAP12, THBS2, TIA1, TIMP2, TIMP3, TLL2, TMCC1, TMEFF1, TMEM106B, TMEM121, TMEM121B, TMEM170B, TMEM181, TMEM192, TMEM87A, TMOD2, TNKS, TNPO1, TNRC6A, TNRC6B, TNXA,
TNXB, TOGARAM1, TP53INP1, TPRG1L, TRAM2, TRAPPC14, TRDN, TRIM9, TRPM7, TRPS1, TSC1, TSPAN2, TSPAN33, TTBK1, TTC39A, TTC8, TTLL7, TUBGCP3, TULP4, TUSC3, TWF1, TXNDC5, UBAC1, UBE2D2, UBE2D3,
UBE2G1, UBE2I, UBE2J1, UBE2K, UBE2O, UBE2R2, UBE2V2, UBE3C, UBN1, UCP3, UNC5C, UNC5D, UNKL, USP15, USP22, USP37, USP45, USP47, USP48, UST, VAMP3, VANGL1, VAPA, VASH1, VAT1,
VAV2, VAV3, VCF1, VIP, VKORC1L1, VOPP1, VPS13C, VPS26B, WASHC4, WBP1L, WDR1, WDR26, WDR44, WDR7, WDR82, WIPF1, WWP1, XPO1, XPR1, YAF2, YES1, YOD1, YPEL2, YTHDC1, YTHDF3,
YWHAZ, ZBED4, ZBTB11, ZBTB18, ZBTB34, ZBTB39, ZBTB40, ZBTB41, ZBTB44, ZBTB6, ZBTB7A, ZCCHC10, ZCCHC14, ZCCHC2, ZCCHC24, ZCCHC4, ZDHHC17, ZDHHC21, ZEB2, ZFAND5, ZFC3H1, ZFYVE26, ZMYND8, ZNF148, ZNF280B,
ZNF382, ZNF507, ZNF518A, ZNF521, ZNF608, ZNF644, ZNF706, ZNF711, ZNF746, ZNF770, ZNRF1, ZPBP2, ZSCAN22, ZSCAN29

Study: PMC2896697
